GO term: multimerin complex
Species: Bos taurus
Database: Gene Ontology annotations
Description: Glycoprotein complex of the C1q/TNF superfamily involved in cell adhesion. A homotrimer that will combine to form supramolecular Multimerin structures.
Identifier: GO:1990972
Parent terms: is a protein complex involved in cell-matrix adhesion; is a extracellular protein-containing complex; part of elastic fiber
Aspect: cellular component
Evidence codes: IEA electronic annotation

Genes annotated directly (1):
- MMRN1 (multimerin 1): part of, IEA
